Organism: Homo sapiens
Source: miEAA, HMDD precursor

microRNAs (21):
hsa-mir-22, hsa-mir-335, hsa-mir-92a-1, hsa-mir-128-2, hsa-mir-19b-1, hsa-mir-126, hsa-mir-509-1, hsa-mir-191, hsa-mir-223, hsa-mir-425, hsa-mir-629, hsa-mir-181c, hsa-mir-193b, hsa-mir-128-1, hsa-mir-221, hsa-mir-20a, hsa-mir-17, hsa-mir-29a, hsa-mir-19a, hsa-mir-146b, hsa-mir-18a

microRNA set: Leukemia, Lymphoblastic
